Set: PMC8561673-NIHMS1742950-supplement-Table S6.xlsx-PAX8 IP Exp1-ID PAX8
Species: Homo sapiens
Database: Enrichr library Rummagene transcription factors
Study: PMC8561673
Set type: gene sets mined from supplementary tables of open-access papers
Resource: https://rummagene.com/

Genes (47):
TRIM21, PAX8, CHD3, SMARCA1, PHB1, HAT1, EP300, CHD2, SMARCE1, KMT2A, SETDB1, SMARCA4, SMARCA2, TRRAP, SMARCC1, PRMT5, RUVBL2, INO80B, RUVBL1, PRMT1, CHD4, RBBP7, KDM1A, RBBP4, PAX2,
CHAF1A, GATA3, SMARCA5, CBX5, EZH2, L3MBTL3, KAT7, ESCO2, SMARCB1, SAFB, PHB2, SAFB2, CBX1, SMARCC2, HDAC2, PBRM1, KAT5, ASH1L, DNMT1, CBX3, HDAC1, EPC1
